Organism: Homo sapiens
Source: Enrichr library Rummagene signatures
Set type: gene sets mined from supplementary tables of open-access papers
Resource: https://rummagene.com/

Labelled down (157):
AIMP1, AKR1B1, ALDH18A1, ALYREF, ANP32A, ANP32B, ANP32CP, ANP32E, AP1G1, AP3B1, APEX1, BAG2, BASP1, BOLA2, BOLA2B, C1QBP, CANX, CCT2, CCT3, CCT4, CCT5, CCT6A, CCT7, CCT8, CHD4,
CLTA, CLTC, COX5B, CTPS1, DDX1, DUT, EFTUD2, EIF3D, EIF3H, ERLIN1, FBL, FEN1, FLNC, GALNT2, GCLM, GLOD4, GLRX3, GLS, GOT2, GPI, GSTO1, H1-5, HADHA, HDAC1, HEXB,
HINT1, HNRNPA2B1, HNRNPC, HNRNPCL1, HNRNPCL2, HNRNPCL4, HSPA4, HYOU1, IARS1, IDE, ILF2, KARS1, KHDRBS1, KPNA2, KPNA3, LAP3, LMNB2, LRPPRC, LYAR, MATR3, MCM4, MCM6, MCM7, MGST1, MTHFD2,
MYBBP1A, MYH10, MYO1C, NAA15, NCLN, NEMF, NNMT, NOLC1, NOP2, NUDCD2, NUDT21, NUP155, NUP205, OAT, OCIAD1, OXCT1, PDCD11, PDS5A, PELP1, PFAS, PFKP, PGM2, PPME1, PRDX1, PRDX4,
PRPF19, PRPF8, PSMB3, PSMD4, PSMD5, PSME3, RAB13, RAD23B, RANBP1, RPL11, RPL4, RPL7, RPS10, RPS3A, RPS4X, RPS5, RPS7, RUVBL1, RUVBL2, SCFD1, SDHA, SEPTIN7, SF3A1, SF3B3, SLIRP,
SMARCA5, SMC1A, SMC2, SMC3, SMC4, SNRNP70, SQSTM1, SRRM2, SSRP1, STIP1, STOML2, STRAP, STT3A, SUGT1, SUPT16H, SUPT6H, SYNCRIP, TCOF1, TCP1, TKT, TLN1, TOP2A, TRIP13, TXNDC12, TXNDC5,
UCHL1, VCP, VDAC1, WDR1, XPO1, YBX1, YWHAE

Gene list: PMC6824562-pone.0224148.s008.xlsx-PC3 DOWN-GeneNames
Study: PMC6824562
